Organism: Mus musculus
Source: miRecords validated targets

Validated targets (1):
- Bcl2l11 (BCL2 like 11): PMID 21911815

microRNA: mmu-miR-221
